Set: muscle birefringence variant WBPhenotype:0000553
Species: Caenorhabditis elegans
Database: WormEnrichr library Phenotypes WormBase 2018
Set type: genes associated with a phenotype

Genes (19):
- cpna-1 (Copine family protein 1)
- deb-1 (Vinculin)
- goa-1 (Guanine nucleotide-binding protein G(o) subunit alpha)
- let-75
- pat-9 (C2H2-type domain-containing protein;Zinc finger protein pat-9)
- pxl-1 (Paxillin homolog 1)
- ttr-6 (Transthyretin-like family protein)
- unc-103 (Cyclic nucleotide-binding domain-containing protein;Potassium voltage-gated channel unc-103)
- unc-105 (Degenerin-like protein unc-105)
- unc-27 (Troponin I 2)
- unc-78 (Actin-interacting protein 1)
- unc-82 (Protein kinase domain-containing protein)
- unc-87 (Protein unc-87)
- unc-89 (Muscle M-line assembly protein unc-89)
- unc-90
- unc-94 (Tropomodulin)
- unc-95 (LIM domain-containing protein unc-95)
- unc-96 (CRE-UNC-96 protein)
- unc-98 (Zinc finger protein unc-98)
